# Stargardt disease

Organism: Homo sapiens
Source: Enrichr library Rare Diseases GeneRIF ARCHS4 Predictions
Set type: genes associated with a disease
Resource: https://www.ncbi.nlm.nih.gov/gene/about-generif

Genes (199):
ABCA13, ABCA4, ADGB, AGBL2, ALDH3B1, ALMS1, ANKDD1B, ANKRD66, APOBEC4, AQP3, ARMC3, ASAH1, ATP2C2, BAIAP2, BBOF1, BPIFB1, C11orf16, C11orf97, C1orf87, C7orf57, CAPSL, CC2D2A, CCDC146, CCDC17, CCDC190,
CCDC33, CCDC40, CCDC60, CCDC78, CD164L2, CDHR3, CDS1, CELSR1, CERS3, CFAP100, CFAP126, CFAP141, CFAP157, CFAP206, CFAP221, CFAP43, CFAP44, CFAP45, CFAP46, CFAP52, CFAP57, CFAP65, CFAP70, CFAP73, CFAP90,
CFAP91, CHST9, CIBAR2, CIMAP3, CIMIP1, CIMIP2B, CLIC6, CLMN, CLXN, CNGA4, CR392000.1, CRACDL, CROCC, CROCC2, CXCL17, CYP2B7P, CYP2F1, CYP4B1, DCDC2B, DHRS9, DNAAF1, DNAH1, DNAH10, DNAH11, DNAH12,
DNAH2, DNAH3, DNAH5, DNAH6, DNAH7, DNAH9, DNAI1, DNAI2, DNAJA4, DNALI1, DRC1, DRC3, DRC7, DRC9, DTHD1, DUOX1, DUOXA1, DYDC2, ECRG4, ECT2L, EFHC1, EFHC2, ENKUR, ERICH3, FAM216B,
FAM81B, FANK1, FHAD1, FOXJ1, FRMPD2, FYB2, GAS2L2, GNAT1, GSTA2, HOATZ, HYDIN, IL5RA, IMPG1, IMPG2, KANSL1L, KIF19, LDLRAD1, LOC102723475, LRRC10B, LRRC23, LRRC46, LRRC71, MAP3K19, MAPK15, MARCHF10,
MORN5, MS4A8, MUC15, MUC4, NANOGP4, NECTIN4, NEUROD4, NRL, NWD1, ODAD1, ODAD2, OR5P1P, OR7E36P, PCARE, PI16, PLEKHG7, PLEKHS1, PRDX3P4, PROS1, PRR29, RBP3, RCVRN, RGR, RHO, RLBP1,
ROPN1L, RORB, RP11-467J12.4, RP11-794P6.2, RPE65, RSPH1, RSPH4A, SAXO2, SCGB1A1, SCGB3A1, SLC1A7, SLC22A4, SLC22A8, SLC44A4, SLC45A2, SNTN, SPAG17, SPAG6, SPATA18, SPATS1, SPEF1, SPEF2, ST6GALNAC2, STOML3, TBC1D8,
TEKT1, TEKT4, TMEM190, TMEM231, TMEM232, TOGARAM2, TPPP3, TRPM1, TSPAN1, TSPAN19, TTC21A, TTC29, TTLL9, TUBA4B, UBXN10, USH2A, VSX2, VWA3A, VWA3B, WDR38, WFDC2, WFDC6, ZBBX, ZMYND10
